GO Biological Process Annotations 2025
Organism: Homo sapiens
Source: Harmonizome
curated annotations of genes with biological processes

## organelle membrane fusion
The joining of two lipid bilayers to form a single organelle membrane. (Gene Ontology, GO_0090174)
Genes: BNIP1, STX3, VCPIP1

## vertebrate eye-specific patterning
Genes: C1QA, C3, ITGAM

## CD4-positive, alpha-beta T cell costimulation
The process of providing, via surface-bound receptor-ligand pairs, a second, antigen-independent, signal in addition to that provided by the T cell receptor to augment CD4-positive, alpha-beta T cell activation. (Gene Ontology, GO_0035783)
Genes: CD81

## glucagon secretion
The regulated release of glucagon from secretory granules in the A (alpha) cells of the pancreas (islets of Langerhans). (Gene Ontology, GO_0070091)
Genes: IL6

## negative regulation of neutrophil migration
Any process that stops, prevents or reduces the frequency, rate or extent of neutrophil migration. (Gene Ontology, GO_1902623)
Genes: C5AR2, DPP4, SLAMF8, SLIT2, TNFAIP6

## primary adaptive immune response
Genes: BACH2

## sucrose transport
Genes: SLC45A2, SLC45A3, SLC45A4

## dorsal root ganglion development
Genes: POU4F2, TUBB3, UNC5C

## forebrain astrocyte differentiation
Genes: NF1

## insulin catabolic process
The chemical reactions and pathways resulting in the breakdown of insulin. (Gene Ontology, GO_1901143)
Genes: CEACAM1, CELA2A, IDE

## negative regulation of protein ADP-ribosylation
Any process that decreases the frequency, rate or extent of protein ADP-ribosylation. Protein ADP-ribosylation is the transfer, from NAD, of ADP-ribose to protein amino acids. (Gene Ontology, GO_0010836)
Genes: BANF1, TINF2, XRCC1

## fructose biosynthetic process
The chemical reactions and pathways resulting in the formation of fructose, the ketohexose arabino-2-hexulose. (Gene Ontology, GO_0046370)
Genes: AKR1B1, SORD

## regulation of cell fate determination
Genes: TNXB

## regulation of renal output by angiotensin
The process in which angiotensin directly modulates the rate of urine output by the kidney. (Gene Ontology, GO_0002019)
Genes: ACE, AGXT

## negative regulation of macrophage apoptotic process
Any process that stops, prevents, or reduces the frequency, rate or extent of macrophage apoptotic process. (Gene Ontology, GO_2000110)
Genes: IRF7, NOD2, SELENOS

## central tolerance induction to self antigen
Genes: AIRE

## vitamin metabolic process
The chemical reactions and pathways involving vitamins. Vitamin is a general term for a number of unrelated organic substances that occur in many foods in small amounts and that are necessary in trace amounts for the normal metabolic functioning of the body. Vitamins may be water-soluble or fat-soluble and usually serve as components of coenzyme systems. (Gene Ontology, GO_0006766)
Genes: CYP24A1, CYP26A1, CYP26B1, CYP26C1, CYP27B1, CYP2R1

## lactone catabolic process
Genes: PON1, PON2, PON3

## positive regulation of autophagic cell death
Genes: DAPK1

## dUMP biosynthetic process
The chemical reactions and pathways resulting in the formation of dUMP, deoxyuridine monophosphate (2'-deoxyuridine 5'-phosphate). (Gene Ontology, GO_0006226)
Genes: DCTD, DUT

## mesodermal cell fate determination
The cell fate determination process in which a cell becomes capable of differentiating autonomously into a mesoderm cell regardless of its environment; upon determination, the cell fate cannot be reversed. (Gene Ontology, GO_0007500)
Genes: KLF4, TRIM15

## prenylcysteine catabolic process
The chemical reactions and pathways resulting in the breakdown of prenylcysteine, 3-methyl-2-buten-1-yl-cysteine, a derivative of the amino acid cysteine formed by the covalent addition of a prenyl residue. (Gene Ontology, GO_0030328)
Genes: PCYOX1

## dopaminergic neuron axon guidance
Genes: CELSR3, FZD9, RYK, VANGL2, WNT5A, WNT7B

## prepulse inhibition
The process in which a startle magnitude is reduced when the startling stimulus is preceded by a low-intensity prepulse. (Gene Ontology, GO_0060134)
Genes: CTNNA2, DRD1, DRD2, DRD3, GRID2, PTEN

## cilium disassembly
Genes: AURKA, HDAC6, KIF19, MAP4, NEDD9, RRP7A

## gamma-aminobutyric acid secretion
The regulated release of gamma-aminobutyric acid by a cell or a tissue. The gamma-aminobutyric acid is the principal inhibitory neurotransmitter in the brain but is also found in several extraneural tissues. (Gene Ontology, GO_0014051)
Genes: BEST1

## female meiosis I
The cell cycle process in which the first meiotic division occurs in the female germline. (Gene Ontology, GO_0007144)
Genes: BRME1, HSF2BP, MEIOB, MEIOC, TRIM75

## eye pigment biosynthetic process
The chemical reactions and pathways resulting in the formation of eye pigments, any general or particular coloring matter in living organisms, found or utilized in the eye. (Gene Ontology, GO_0006726)
Genes: GPR143, TYR

## response to parathyroid hormone
Any process that results in a change in state or activity of a cell or an organism (in terms of movement, secretion, enzyme production, gene expression, etc.) as a result of a parathyroid hormone stimulus. (Gene Ontology, GO_0071107)
Genes: CITED1, GNAS, MEF2C, SOST

## NK T cell differentiation
The process in which a precursor cell type acquires the specialized features of a NK T cell. (Gene Ontology, GO_0001865)
Genes: ITK, TOX, ZBTB7B

